# Dendritic cell, Malignant pleural effusion

Organism: Homo sapiens
Source: CellMarker 2.0
Tissue: Malignant pleural effusion
Condition: normal

Marker genes (3):
- FCGR1A (Fc gamma receptor Ia): experiment (PMID 34795282)
- CD1C (CD1c molecule): experiment (PMID 34795282)
- CLEC10A (C-type lectin domain containing 10A): experiment (PMID 34795282)

Cell Ontology: CL:0000451
Papers: Single-cell analysis of diverse immune phenotypes in malignant pleural effusion. Nature communications 2021 (PMID 34795282)
